Transcription factor: BRF2 (BRF2 general transcription factor IIIB subunit)
Species: Homo sapiens
Database: ChEA3 tissue library, osteoblast
Content: genes co-expressed with the factor in samples of this tissue

Co-expressed genes (300):
YRDC, CENPBD1P, PHF23, PLEKHB2, RP11-73M18.2, PACC1, HBEGF, GRB2, POLR3A, ARPC4, FASTKD5, YKT6, OGFOD1, MLLT11, REP15, SNX12, DPP3, DOK2, CHMP7, SEC23B, B4GALNT1, MUL1, CCNJL, BFAR, PSMD1,
RIMBP3B, SRPRB, JMJD6, DDX31, FXR2, BAK1, ELOVL1, BZW2, EAF1, PWP1, UBASH3B, AAR2, RRAGA, DNAJC5, SMG8, PSMC2, EIF2B3, TPD52L2, VPS4A, TTC4, HARS1, MIEF1, CCNE1, NKRF, POLR3F,
TOB2P1, ICAM3, KCTD5, TNFSF9, ABTB3, BX842568.4, MAPKAP1, EARS2, SNURF, DOLPP1, CTC-429P9.4, NOL10, NRBP1, PNP, PRDX1, GSKIP, RHOC, GRPEL1, CAP1, C1orf74, IER3, HSPH1, LRRC59, ULBP2, VCP,
ETV5, STIP1, MPV17L2, AIMP2, ELOA, TNFRSF10A, ZNF416, ZNF408, DGKG, COQ10B, ACLY, SELENOS, MFSD2A, TOR1A, VAX2, MSN, GAREM2, TALDO1, ABHD6, ZNF473, RGS3, EIF4E2, RDH8, ZBTB9, RNGTT,
DYNC1LI1, ZC3HC1, PINX1, RUNX3, NHLRC1, FNTB, GPR156, SSR3, SLC27A4, PDCD1LG2, PPP1R8, MAPRE1, RP11-343C2.11, ARPC2, MON1A, RP11-529K1.3, MARS2, DESI1, CFAP58, ABCA11P, PSMD11, FAM27B, ALG8, RPL23AP53, CAPZA1,
RP11-187C18.3, PPP2R1A, AHSA1, SLC45A3, SNX11, EIF2S1, ZSCAN12P1, LARS2, GNL2, AP2M1, ENTPD7, HSPA8, PLAUR, MED17, SLC25A15, KRT32, PITRM1, PAPOLB, GOLT1B, CERS5, CFAP157, DDX21, CCIN, E2F3, FMNL3,
MAD1L1, GLA, WDR77, ORC5, EFNA4, S100A16, RABEPK, SDAD1, PTDSS1, BYSL, YWHAG, TMEM121B, C8orf48, WDR3, WSB2, RRN3, SETD3, AL022067.1, EXO5, GTF3C2, TOMM40L, UBQLN1, CHST10, NME1-NME2, DLAT,
STC2, CCM2, RHOG, CCDC22, PIERCE1, RP11-357K9.2, TRIP4, ACTR1A, SURF4, HUS1, PANX2, NUDCD3, TTI2, ZNF821, RNF113A, PDCD11, AC006116.27, MAP2K3, CHST1, RP11-490H24.5, TIMM22, ALAS1, SHANK3, SRXN1, NCS1,
PIGW, ATG4A, CEP170, BCAP31, VPS37B, CHMP6, PPFIA3, PELO, PTCHD3P1, YIPF5, CSRP1, IPO4, ARMC6, CHTF8, ZNF443, SCAMP3, TAX1BP3, RNF4, ZNF35, NUFIP1, IMP4, VDAC1, ABCF2, ISG20L2, RPL39P36,
PFKP, POP1, DERL1, PPP2R2A, TSLP, KIAA1549L, GPR68, STRAP, DERL2, TSPAN7, ITGB3, RP4-539M6.19, NRROS, ARF4, MEMO1, STK32C, TFRC, TGIF2-RAB5IF, CCR1, TAGLN2, PODXL2, SELENOI, EI24, CUL2, LRP12,
NIPA2, SLC35B1, USP5, PLAA, PREB, LANCL3, HM13, TMEM177, TBC1D7, SH3KBP1, LRRC8E, CTB-79E8.3, ITPRIP, AKR1B10, ISY1-RAB43, SLC25A13, COPS7A, LAPTM4B, DNAJB1, C10orf88, CTRB2, LORICRIN, HOMER1, CFAP184, MTCH2,
PUM3, TOMM70, IL1RN, RP11-163O19.8, NSUN3, BAIAP2, API5, PSMC4, TLCD3A, KPNA1, PCYT1A, RINT1, PSME3, SMOX, ATP6V1D, FBXO45, BEND3, RPSAP70, POLR3H, EIF5A, TMED9, MDH2, GPR84, FICD, EPHB2
